primary ciliary dyskinesia 23
Mus musculus, Alliance of Genome Resources disease annotations

A primary ciliary dyskinesia that is characterized by autosomal recessive inheritance with outer dynein arm defect, respiratory distress and recurrent upper and lower airway infections, and variable occurence of situs inversus and has material basis in homozygous or compound heterozygous mutation in the ARMC4 gene on chromosome 10p.

Identifier: DOID:0110609
Synonyms: CILD23; CILIARY DYSKINESIA, PRIMARY, 23, WITH OR WITHOUT SITUS INVERSUS
Parent terms: is a primary ciliary dyskinesia
Evidence codes: IEA electronic annotation; TAS traceable author statement

Associated genes (1):
- Odad2 (outer dynein arm docking complex subunit 2): implicated, TAS (Odad2<b2b643Clo>) PMID:23850584; TAS (Odad2<b2b643Clo>); TAS (Odad2<b2b227.1Clo>) | implicated via orthology, IEA based on ODAD2 (Hsa)
